Organism: Homo sapiens
Source: ChEA3 tissue library, lung
Content: genes co-expressed with the factor in samples of this tissue

Co-expressed genes (300):
AC002069.5, AC018892.3, CYCSP12, COX4I1P1, MTRNR2L9, RPS26P13, RPL39P36, AC005019.2, C11orf98P1, LYARP1, ATP5MGP4, RPS3AP33, RP11-3K16.1, RP11-1259L22.2, IGKV1OR2-2, AC104843.4, AC087650.1, PHB1P13, RP1-164F3.8, GATC, AC005017.2, CBX3, AC004381.6, TAF4B, RPL27A,
EIF2S2, RP11-344P13.3, C5orf34, EIF3J, CETN3, RBBP8, ATP5MG, RPS6P16, TBCA, HMGN1P38, MRPL1, RP11-529J17.3, UQCC2, MTCYBP4, RP11-79E3.1, KRT18P37, PRR5-ARHGAP8, SNRPF, UQCC5, RBMS2P1, COL17A1, CFDP1, AC016142.1, AC104981.1, AL133335.1,
RPS28, RPL21P129, CAPN12, TFAP2A, RP11-356M20.2, STMN1, GS1-393G12.13, ARF4P1, BMS1P15, RP11-356I18.1, PPIAL4C, BNC1, MAP10, CASKIN1, RPA3, GGH, RPL21P71, DUS4L, CH17-53B9.2, GID8, HMGB1P14, SDCBPP3, BMS1P10, COX17, RPL31P28,
ROMO1, PHB1P7, HSPE1P4, RPS3AP39, CEP15, LSMEM2, SETD6, NDUFB4P12, MNAT1, SEM1, HSPE1, FERMT1, RPL36A, NHP2P1, SNRPB2, ZBED8L, IGKV1OR-2, FRG1DP, CTA-242H14.1, ARTN, RPS26P8, ATP5MC1P4, TIMM13, BTF3L4, RP11-548N1.1,
SNRPD1, SKA3, RP11-160N1.11, EEF1A1P34, LAMC2, RPL7L1P2, CISD1, METAP2, VRTN, RP11-111F16.2, RP11-570P14.1, RPL7P52, CCDC34, AC022153.1, PRKRIP1, HMGB1P24, RP11-120B7.1, NLRP5, RP11-690C23.3, COX6C, RPL21P134, RP11-374M1.9, C9orf43, PRICKLE1, LAMB3,
AL592183.1, COX5B, POC1A, FAAHP1, CLNS1A, ERI2, VRK1, LSM4, NUP93, STAMBP, RPL36, RP11-707G14.8, UTP11, MRPS27, PPIA, KRT5, AC104389.32, LAMA3, MXD3, RPLP1, MMACHC, FOXE3, PDCD5, VARS2, H2AZ2,
CBARP, RNASEH2C, SERPINB5, TNS4, RPS4XP9, CNIH4, SPOUT1, LSM8, PSMC6, MBD1, IL20RB, DUSP7, UBE2T, C1orf35, SNRPEP4, TMEM18, KRABD1, RPL30P4, UQCRQ, EPOP, PLCH2, KRT18P29, RPRD1A, RPS15AP10, RAE1,
RBMX2, RPL36AP45, TERT, CYCS, TEAD4, RRM1, MRPL17, MYPOP, NPM1, RP11-55K22.2, EMG1, MPHOSPH6, KRT8P22, MRGBP, ZNF343, TMEM79, SLIRP, MELK, PDSS1, ATP6V1C2, MRPL33, ZNF816-ZNF321P, RPL37P23, PSMD14, MTCO1P6,
AAGAB, COL4A6, TATDN1, MAGEB2, RP11-536P16.2, MORN4, SPOCK1, PLEK2, NOX1, CDT1, RP11-134F2.7, RP1-89D4.1, HSPE1P6, PEAR1, PSMC3IP, CTD-2501B8.1, RPS21, PMFBP1, UBE2C, RAD51AP1, CKMT1A, IFT52, PRELID3B, ALOXE3, HINT1,
DSN1, RP11-408P14.1, TIMMDC1, RAD18, TIPIN, TIMM8BP2, TBXT, NUP37, CDH3, COMMD1, KRT14, MTIF2, ELAVL1, RUMY1, LSM5, PFDN4, SFN, CGREF1, CDH19, GTF2IRD1P1, PTCD1, RAN, SNRPG, DQX1, RPL29P19,
FTLP4, RP11-9L18.2, PNLIPRP3, PCLAF, LRRC75A, PDCD5P2, TRMT6, FGFBP1, TRIB3, CKS1B, LKAAEAR1, UBE2V1P4, UPF3B, NDUFAF2, NCAPG2, PTTG1, SNRPD3, REXO4, HMGN2, WI2-2334D6.1, ENY2, PPAT, RMND1, STAG3L4, RPL35P1,
APC2, BMS1P8, IL18BP, DLK2, NSDHL, HYPK, OCIAD1, UBE2S, TIMM9, AC004158.1, CENPS-CORT, CCNB2, RPL38, CTD-2270N23.1, UTP15, TFAM, RNASEH2A, RP11-1252D15.1, GDA, POLR2E, PDCD5P1, NEFL, C3orf49, SRPRB, HIBADH

Transcription factor: DMRTA2 (DMRT like family A2)
